Organism: Homo sapiens
Source: miEAA, GO Annotations indirect mature

microRNAs (405):
hsa-miR-3065-5p, hsa-miR-210-3p, hsa-miR-204-3p, hsa-miR-6852-5p, hsa-miR-379-5p, hsa-miR-6875-5p, hsa-miR-548b-5p, hsa-miR-3973, hsa-miR-3163, hsa-miR-205-3p, hsa-miR-8083, hsa-miR-3180, hsa-miR-940, hsa-miR-7159-5p, hsa-miR-889-5p, hsa-miR-4735-5p, hsa-miR-92b-3p, hsa-miR-6870-3p, hsa-miR-6830-5p, hsa-miR-7162-3p, hsa-miR-18a-5p, hsa-miR-27b-3p, hsa-miR-6739-5p, hsa-miR-6077, hsa-miR-27a-3p,
hsa-miR-6826-3p, hsa-miR-6823-5p, hsa-miR-19b-3p, hsa-miR-1283, hsa-miR-6758-5p, hsa-miR-6829-3p, hsa-miR-338-3p, hsa-miR-299-3p, hsa-miR-548i, hsa-miR-363-5p, hsa-miR-6838-5p, hsa-miR-6887-3p, hsa-miR-5193, hsa-miR-939-3p, hsa-miR-34a-5p, hsa-miR-99a-5p, hsa-miR-7-1-3p, hsa-miR-7161-5p, hsa-miR-125a-3p, hsa-miR-574-5p, hsa-miR-7-2-3p, hsa-miR-548j-5p, hsa-miR-135b-5p, hsa-miR-21-5p, hsa-miR-193a-3p,
hsa-miR-199a-3p, hsa-let-7d-5p, hsa-miR-6516-3p, hsa-miR-718, hsa-miR-765, hsa-miR-4719, hsa-miR-490-3p, hsa-miR-16-5p, hsa-miR-106a-5p, hsa-miR-6736-3p, hsa-miR-4524a-5p, hsa-miR-6808-5p, hsa-miR-101-5p, hsa-miR-5692c, hsa-miR-29b-3p, hsa-miR-4295, hsa-miR-6795-3p, hsa-miR-3941, hsa-miR-670-3p, hsa-miR-497-5p, hsa-miR-372-3p, hsa-miR-3662, hsa-miR-329-3p, hsa-miR-942-3p, hsa-miR-23a-5p,
hsa-miR-548c-3p, hsa-miR-3674, hsa-miR-1253, hsa-miR-6721-5p, hsa-miR-335-5p, hsa-miR-4643, hsa-miR-193b-3p, hsa-miR-140-5p, hsa-miR-3200-5p, hsa-let-7e-5p, hsa-miR-100-5p, hsa-miR-25-3p, hsa-miR-6511a-5p, hsa-miR-6777-3p, hsa-miR-203a-3p, hsa-miR-29a-3p, hsa-miR-5692b, hsa-miR-95-5p, hsa-miR-1262, hsa-miR-8485, hsa-miR-199a-5p, hsa-miR-519c-3p, hsa-miR-342-5p, hsa-miR-7845-5p, hsa-miR-548a-5p,
hsa-miR-548o-5p, hsa-miR-4505, hsa-miR-548ae-5p, hsa-miR-520g-3p, hsa-miR-1200, hsa-miR-6733-5p, hsa-miR-1293, hsa-miR-338-5p, hsa-miR-32-5p, hsa-miR-660-3p, hsa-miR-451b, hsa-miR-3927-3p, hsa-miR-7849-3p, hsa-miR-559, hsa-miR-25-5p, hsa-miR-495-3p, hsa-miR-606, hsa-miR-1227-3p, hsa-miR-124-3p, hsa-miR-361-5p, hsa-miR-296-5p, hsa-miR-744-5p, hsa-miR-26a-5p, hsa-miR-4646-5p, hsa-miR-4802-3p,
hsa-miR-4497, hsa-miR-3121-5p, hsa-miR-6806-5p, hsa-miR-3666, hsa-miR-582-5p, hsa-miR-4732-5p, hsa-miR-4433a-3p, hsa-miR-376c-3p, hsa-miR-519a-3p, hsa-miR-548c-5p, hsa-miR-576-5p, hsa-miR-6769b-5p, hsa-miR-202-5p, hsa-miR-6873-5p, hsa-miR-4480, hsa-miR-548d-5p, hsa-miR-3681-3p, hsa-miR-205-5p, hsa-miR-125a-5p, hsa-miR-6783-3p, hsa-miR-520h, hsa-miR-7156-3p, hsa-miR-8063, hsa-miR-510-5p, hsa-miR-383-5p,
hsa-miR-515-5p, hsa-miR-410-3p, hsa-miR-6871-3p, hsa-miR-374b-5p, hsa-miR-150-5p, hsa-miR-4796-3p, hsa-miR-5787, hsa-miR-374b-3p, hsa-miR-548aq-5p, hsa-miR-548ay-5p, hsa-miR-663b, hsa-miR-6888-3p, hsa-miR-4789-3p, hsa-miR-34b-5p, hsa-let-7f-5p, hsa-miR-6890-3p, hsa-miR-301b-3p, hsa-miR-5688, hsa-miR-4302, hsa-miR-145-3p, hsa-miR-526b-3p, hsa-miR-16-1-3p, hsa-miR-6770-5p, hsa-miR-498-5p, hsa-miR-9-5p,
hsa-miR-454-3p, hsa-miR-5692a, hsa-miR-3196, hsa-miR-4775, hsa-miR-548am-5p, hsa-miR-6769a-5p, hsa-miR-23b-5p, hsa-miR-93-5p, hsa-miR-484, hsa-miR-7-5p, hsa-miR-297, hsa-miR-6756-5p, hsa-miR-590-5p, hsa-miR-4781-5p, hsa-miR-6832-5p, hsa-miR-6717-5p, hsa-miR-130b-3p, hsa-miR-10a-5p, hsa-miR-551b-5p, hsa-miR-4485-5p, hsa-miR-19a-3p, hsa-miR-3126-5p, hsa-miR-4324, hsa-miR-302d-3p, hsa-miR-7154-5p,
hsa-miR-504-5p, hsa-miR-519b-3p, hsa-miR-3652, hsa-miR-134-5p, hsa-miR-7108-5p, hsa-miR-20b-5p, hsa-miR-6816-5p, hsa-miR-514a-5p, hsa-miR-6776-5p, hsa-miR-195-5p, hsa-miR-1909-3p, hsa-miR-211-5p, hsa-miR-567, hsa-miR-409-3p, hsa-miR-568, hsa-miR-1252-3p, hsa-miR-466, hsa-miR-6867-5p, hsa-miR-330-3p, hsa-miR-17-5p, hsa-miR-8060, hsa-miR-23a-3p, hsa-miR-8054, hsa-miR-196b-5p, hsa-miR-603,
hsa-miR-98-5p, hsa-miR-1180-3p, hsa-miR-6742-3p, hsa-miR-145-5p, hsa-miR-2682-5p, hsa-miR-4763-3p, hsa-miR-520a-3p, hsa-miR-181c-5p, hsa-miR-152-3p, hsa-miR-296-3p, hsa-miR-107, hsa-miR-5590-3p, hsa-miR-595, hsa-miR-449c-5p, hsa-miR-6748-5p, hsa-let-7c-5p, hsa-miR-362-3p, hsa-miR-4430, hsa-miR-6793-5p, hsa-miR-4289, hsa-miR-186-5p, hsa-miR-544b, hsa-miR-1-3p, hsa-miR-4668-5p, hsa-miR-6818-5p,
hsa-miR-101-3p, hsa-miR-6758-3p, hsa-miR-4438, hsa-miR-4695-3p, hsa-miR-373-3p, hsa-miR-29c-3p, hsa-miR-423-3p, hsa-miR-548ab, hsa-miR-644a, hsa-miR-200c-3p, hsa-miR-1185-1-3p, hsa-miR-378a-3p, hsa-miR-142-5p, hsa-miR-6856-5p, hsa-miR-20a-3p, hsa-miR-6745, hsa-miR-548bb-5p, hsa-miR-670-5p, hsa-miR-15b-5p, hsa-miR-548ar-5p, hsa-miR-320a-3p, hsa-miR-26b-5p, hsa-miR-34c-5p, hsa-miR-646, hsa-miR-206,
hsa-miR-3609, hsa-miR-548ad-5p, hsa-miR-544a, hsa-miR-374a-5p, hsa-miR-6893-5p, hsa-miR-3529-5p, hsa-miR-1910-3p, hsa-miR-4649-3p, hsa-miR-488-3p, hsa-miR-1343-3p, hsa-miR-519e-5p, hsa-miR-6735-3p, hsa-miR-548k, hsa-miR-5589-5p, hsa-miR-3978, hsa-miR-8053, hsa-miR-548ak, hsa-miR-141-5p, hsa-miR-34b-3p, hsa-miR-6759-5p, hsa-miR-3190-3p, hsa-miR-1276, hsa-miR-548u, hsa-miR-548l, hsa-miR-5694,
hsa-miR-548as-5p, hsa-miR-103a-3p, hsa-miR-135b-3p, hsa-miR-302b-3p, hsa-miR-147a, hsa-miR-548av-5p, hsa-miR-4701-3p, hsa-miR-142-3p, hsa-miR-204-5p, hsa-miR-548ap-5p, hsa-miR-486-3p, hsa-miR-9-3p, hsa-miR-3646, hsa-miR-33a-3p, hsa-miR-130a-3p, hsa-miR-6833-5p, hsa-miR-429, hsa-miR-6760-5p, hsa-miR-7151-3p, hsa-miR-548ah-5p, hsa-miR-369-3p, hsa-miR-126-3p, hsa-miR-381-5p, hsa-miR-455-5p, hsa-miR-1827,
hsa-miR-1185-2-3p, hsa-miR-4768-3p, hsa-miR-519d-3p, hsa-miR-128-3p, hsa-miR-1-5p, hsa-miR-548y, hsa-miR-6842-3p, hsa-miR-573, hsa-miR-424-5p, hsa-miR-222-3p, hsa-let-7g-5p, hsa-miR-216a-3p, hsa-miR-20a-5p, hsa-miR-10b-5p, hsa-miR-633, hsa-miR-6736-5p, hsa-miR-1244, hsa-miR-449a, hsa-miR-548h-5p, hsa-miR-658, hsa-miR-199b-5p, hsa-miR-376a-3p, hsa-miR-218-5p, hsa-miR-3153, hsa-miR-449b-5p,
hsa-miR-630, hsa-miR-524-5p, hsa-miR-216a-5p, hsa-miR-6831-5p, hsa-miR-133a-3p, hsa-miR-5189-3p, hsa-miR-3156-5p, hsa-miR-6722-3p, hsa-miR-1281, hsa-miR-92a-3p, hsa-miR-8080, hsa-miR-4263, hsa-miR-766-5p, hsa-miR-505-3p, hsa-miR-655-3p, hsa-miR-4752, hsa-miR-3664-3p, hsa-miR-30b-5p, hsa-miR-4789-5p, hsa-miR-3924, hsa-miR-148a-3p, hsa-miR-610, hsa-let-7f-2-3p, hsa-miR-6766-5p, hsa-miR-3180-3p,
hsa-miR-185-5p, hsa-miR-548w, hsa-miR-4795-5p, hsa-miR-301a-3p, hsa-miR-598-5p, hsa-miR-370-3p, hsa-miR-4483, hsa-miR-200b-3p, hsa-miR-217-5p, hsa-miR-561-5p, hsa-miR-126-5p, hsa-miR-4772-3p, hsa-let-7b-5p, hsa-miR-570-3p, hsa-miR-4524b-5p, hsa-miR-181a-5p, hsa-miR-1207-5p, hsa-miR-15a-5p, hsa-miR-545-3p, hsa-miR-1228-5p, hsa-miR-1277-5p, hsa-miR-1206, hsa-miR-3616-5p, hsa-miR-6791-3p, hsa-miR-4316,
hsa-miR-503-5p, hsa-miR-548au-5p, hsa-miR-5682, hsa-miR-196a-5p, hsa-miR-106b-5p

microRNA set: artery morphogenesis (GO:0048844)
